Organism: Mus musculus
Source: Enrichr library Allen Brain Atlas
Set type: genes expressed above or below the brain average in a brain structure
Resource: http://www.brain-map.org/

Up-regulated or higher (405):
Abat, Acaca, Acat1, Acly, Acp6, Acrbp, Adam21, Adamts10, Adamts6, Adcy2, Agr3, Agtr2, Akr1b1, Aldoc, Ampd3, Amtn, Angpt4, Ankrd55, Ankrd6, Antkmt, Ap3m1, Apeh, Arhgap12, Arhgef15, As3mt,
Asb5, Asl, Asnsd1, Atg5, Atg9b, Atp6v1g1, Atpaf2, Atpsckmt, Avl9, Bace1, Bbs4, Bbx, Begain, Bpnt1, C10ORF90, C14ORF166, C16ORF46, C19ORF44, C1ORF233, C2ORF43, C9orf72, C9ORF9, Cacng4, Calcb, Castor2,
Cbln4, Ccdc78, Ccdc89, Ccl28, Cct3, Cd180, Cd83, Cdh22, Cdh23, Cdhr2, Cdhr4, Cds2, Cdyl2, Cep120, Cep43, Cercam, Cfi, Chodl, Chpf2, Cideb, Clcn5, Clcn6, Clec12a, Clec1b, CMTM2,
Cntn1, Cntnap3, Col4a1, Col4a2, Colgalt1, Cops3, Corin, Cpa3, Cpa5, Cpvl, Crat, Cryba2, Cspp1, Gip, Cthrc1, Cubn, Cul4b, Cxcl2, Cyp51, Dach1, Ddah1, Ddc, Ddx39a, Dennd1b, Dgcr8,
Dap3, Dll1, Dmp1, Dnajc12, Dop1a, Dtna, Dusp10, Dync2h1, Dync2i1, Dynlt3, Ebf1, Efcab5, Elovl6, En1, Erap1, Esr1, Esr2, Esrrb, Etfa, Exoc4, Exoc5, Fah, Fam169a, Fam184a, Fam193a,
Fam3c, Fam8a1, Fan1, Fancl, Fdft1, Fgd5, Flii, Fryl, Gabpb1, Galc, Galnt4, Galntl5, Gch1, Gjd4, Glb1l, Glrx5, Gp1bb, Gpc3, Gpr179, Gpr75, Grem2, Grip2, Gtpbp8, Gyg1, Haus4,
Hcrtr1, Hdac6, Hebp2, Hk1, Hpf1, Hps1, Hsd17b6, Hsdl1, Hspa12b, Hspe1, Htr1a, Htr1b, Htr2b, Icmt, Idnk, Idua, Ier3ip1, Ifit1, Ift46, Insig1, Irx3, Isca2, Itgad, Kcnj14, Kcnk7,
Kcnk9, Kdm4d, KIAA0391, KIAA1715, Kif3a, Klf11, Krt4, Lancl3, Lax1, Lctl, Lgals1, Lhx4, Liph, Lmf1, LOC102288414, Lrch2, Lrp1b, Lrrc38, Lrrc41, Lrrc47, Lrrc8c, Lsr, Lyrm4, M6pr, Mafg,
Man1b1, Maoa, Maob, Marchf7, Mark4, Mastl, Mcam, Mcrip1, Mepe, Mettl27, Mospd2, Mrpl19, Mrpl22, Mrpl35, Mrpl54, Mrps15, Msn, Mtg1, Mvd, Mvk, Mxd1, Myom3, N4bp3, NAT6, Nav1,
Ncam1, Necab2, Nhs, Nme1, Nop10, Nop56, Nop58, Nsdhl, Nsfl1c, Nsun3, Ntn3, Nucb1, Nup98, Nxf1, Or10w1, Or4n5, Osbpl9, Padi4, Pafah1b3, Pak1ip1, Pank2, Pank4, Panx1, Parp4, Pbx3,
Pcdhac1, Pde3a, Pdilt, Pelo, Pex7, Pfdn4, Pgap1, Pgm1, Pgrmc2, Phkg2, Pla2g6, Plekhg4, Pmm1, Pnma5, Pnoc, Pou2af3, Ppargc1b, Ppm1n, Pqbp1, Prkn, Prkra, Prmt2, Prpf4, Prpf4b, Prss56,
Psma6, Psmb1, Psmd1, Psme1, Psme3ip1, Ptov1, Ptpn11, Tns1, Rab11a, Rab9, Rabac1, Rac2, Rac3, Rasl11a, Rbm4, Rbpms2, Rcan2, Rcan3, Rfx7, Rfxank, Rgs2, Rimklb, Rit2, Rnf170, Rnh1,
Rpap1, Rpl10, Rpl37a, Rps12, Rps17, Rps28, Rragb, Rsph14, RSPH3, Runx1, S100a10, Sanbr, Sc5d, Scrib, Sdf2, Sec24a, Sergef, Sfn, Sgpp2, Sh2d7, Siglec1, Sirt4, Slc10a2, Slc10a4, Slc16a5,
Slc17a8, Slc18a2, Slc18a3, Slc22a3, Slc25a10, Slc30a9, Slc35f3, Slc37a2, Slc5a7, Slc6a15, Slc6a4, Slc7a10, Slco3a1, Snrpd2, Snrpd3, Sntb1, Snx6, Spg7, Srp19, Srsf10, Ssr1, Stard10, Stard13, Stc2, Stx3,
Supv3l1, Sync, Tbc1d9b, Tbcd, Tgds, Timm22, Timm8a1, Tjap1, Tln1, Tm4sf20, Tmem126b, Tmem185a, Tmem39a, Tmem41b, Tmem74, Tmem89, Tmtc4, Tmx3, Tom1l2, Tph2, Tra2b, Tram1l1, Trim14, Trim47, Trmt112,
Trp53, Tspan17, Tspan6, Ttc12, Ttc34, Ttc39a, Tuba1a, Tubb3, Txn1, Ubqln2, Uck1, Ugdh, Usp8, Vapb, Vat1, Vps18, Vwa5b1, Wnt16, Wnt5a, Wwp2, Xbp1, Xrcc3, Ywhaz, Zbtb2, Zbtb7b,
Zcchc17, Zfp639, ZNF665, ZNF804B, Zw10

Down-regulated or lower (361):
Aadac, Abhd16b, Acot1, Acp3, Acss1, Acss3, Actn2, Actrt2, Adamts15, Adra2a, Aif1l, Alg10, Alkbh1, Ambra1, Amdhd2, Ankar, Ankdd1b, Ankle1, Ankrd22, Apof, Aqr, Arhgap15, Arhgef26, Arl9, Asb10,
Asxl3, Atad5, Atp23, Axin2, Baiap2l1, Bcl2l14, Bet1l, Bhmt, Bpifb2, Brix1, Brpf3, C11ORF85, C11ORF91, C15ORF48, C17ORF50, C1ORF111, C1ORF146, C1ORF177, C1ORF53, C1ORF74, C20ORF24, C2ORF80, C3ORF30, C5ORF47, C6ORF163,
C6ORF211, C7ORF49, C8ORF74, C9ORF152, Calhm4, Calml4, Capg, Ccdc12, Ccdc125, Ccdc14, Ccdc17, Ccdc182, Ccdc60, Ccdc73, Ccn5, Ccnyl1, Ccrl2, Cd177, Cd22, Cdc20, Cdc45, Cdca7, Cdh26, Cdkl3, Ceacam19,
Cep57l1, Cetn1, Cfap52, Chrng, Cldn18, Cldn6, Cldn8, Clhc1, Clrn1, Cmtm7, Cnot6, Col4a4, Crygb, Ctsw, Cyb5d2, CYP3A5, Cysltr2, DAZ2, Dmrt1, Dnaaf19, Dock8, Dolk, Dpt, Drc5, Duoxa2,
Dynlt5, Ecm2, Eif4ebp2, Emilin1, Errfi1, Esrp2, F10, F13b, F2, Faf1, Faim, Fam162b, FAM90A1, Fbp1, Fbp2, Fbxl18, Fbxo5, Fgl2, Fndc3b, Foxc1, Foxf1, Foxo1, Foxr1, Frat2, Ftsj1,
Gcat, Gcc2, Gldn, Glis1, Gpr15, Gprc6a, Gpx6, Grpel2, GZMH, H2az2, Hal, Heyl, Hipk4, Hk3, Hnrnpa2b1, Hoxa6, Hoxb3, Hoxc5, Hsd3b1, Hspg2, Htr7, Hyal3, Hycc1, Ido2, Igf2bp2,
Il17ra, Il17rd, Il1a, Il1rap, Il24, Il25, Il31ra, Inpp5d, Isx, Itga5, Itga8, Itgb3bp, Itk, Itprid1, Izumo1, Jrk, Kcnk6, Kcns2, Kif6, Klf8, Krt7, Krt8, Larp7, Lcn12, Ldb2,
Lenep, Llph, LOC100129520, Lox, Lrp2, Lrrc23, Lsm11, Lum, Ly86, Ly96, Lyrm2, Mad2l2, Maml3, Map3k1, Gck, Met, Mettl22, Mfap4, Mgam, Miox, Mmp2, Mocs3, Mpg, Mtx1, Mybpc2,
Myh3, Myo1a, Nalcn, Nanp, Napepld, Nat8, Nek2, Nipal1, Nox4, Nrn1l, Nup50, Nxnl2, Oas2, Oc90, OR11A1, Or13g1, OR1S1, Or4c3, Or4k1, Or51a7, Or5a1, Or6b1, Orc1, Orc5, Oxgr1,
Papolb, Pard3b, Parp9, Pbx1, Pcdhgb2, Pdc, Peds1, Phkg1, Pi4k2b, Pkd1l3, Pkhd1, Plek, Plekhf1, Plxnd1, Pola1, Polr1f, Ppp1r3a, Prelid2, Prkd3, Pros1, Prss58, Pudp, Qrfp, Rab32, Rbmx2,
Rbp1, Rbp3, Rbpms, Rcn3, Rdh5, Rem2, Rfc4, Rfx2, Rgr, Riiad1, Ripor3, Rlbp1, Rnase10, Zfp36, Rptn, Sack1e, Satl1, Scamp4, Sdr42e1, Sdr9c7, Serinc4, Serp1, Serpina6, Sftpa1, Shcbp1,
Siglecl1, Sil1, Ska1, Slc13a1, Slc15a2, Slc16a3, Slc16a7, Slc17a3, Slc17a5, Slc25a21, Slc25a45, Slc30a1, Slc35f4, Slc38a11, Slc39a8, Slc4a11, Slc6a14, Slc7a7, Smpx, Snupn, Sp6, Sp7, Spag8, Sptlc3, Srpk3,
Stil, Sycp1, Sycp3, Taar2, Tal2, Tas1r2, TAS2R4, Tcap, Tex12, Thbs1, Tigd2, Tigd5, Tlr6, Tm9sf1, Tmem120a, Tmem164, Tmem215, Tmem220, Tmem247, Tmem37, Tmem42, Tmprss11f, Tnfaip8, Tnfsf15, Tnnc1,
Tnni2, Tox3, Trdmt1, Trdn, Trim50, Trip13, Trp53rkb, Trpm8, Trpv4, Trpv6, Tsga13, Tspo2, Tssk2, Tubal3, Ube2w, UGT1A4, Ugt2a3, Upk1a, Usp1, Vangl1, Vegfc, Vwde, Wbp2nl, Wdr41, Wdr62,
Xrcc2, Yipf4, Zbtb8b, Zdhhc12, Zfp287, Zfp422, Zic4, ZNF14, ZNF286A, ZNF502, ZNF705A

Gene set: Trochlear nucleus
